Organism: Homo sapiens
Source: Harmonizome dataset Pathway Commons Protein-Protein Interactions
Set type: interacting protein
Association: protein-protein associations from low-throughput or high-throughput protein-protein interaction data
Measurement: association by data aggregation

Genes (612):
ABCF1, ABCF3, ACIN1, ACTB, ACTL6A, ACTR1A, ACTR2, ADNP, AFG2A, AFG2B, AHNAK, ANAPC1, ANLN, ANXA7, AP1B1, AP3B1, APBB1IP, API5, AQR, ARAP1, ARCN1, ARF4, ARF5, ARFGEF2, ARHGEF1,
ARHGEF2, ARID1A, ATAD3A, ATAD3B, ATM, ATR, ATRX, AURKA, AURKB, BABAM1, BAZ1A, BCAS2, BCL7C, BCLAF1, BRCA1, BRD8, BRIP1, BRIX1, BTAF1, BUB1, BUB1B, BUB3, BZW1, BZW2, CAND1,
CAPG, CAPZA1, CASP3, CCNB1, CCNT1, CCT2, CCT3, CCT4, CCT5, CCT6A, CCT7, CCT8, CDC16, CDC23, CDC27, CDC5L, CDC73, CDK1, CDK12, CDK3, CDK9, CDKN2AIP, CENPS, CHAF1A, CHD1L,
CHD3, CHD4, CHD7, CHD8, CHEK1, CHERP, CKAP5, CLP1, CNOT1, COPA, COPB1, COPB2, COPG1, COPG2, COPS3, COPS5, COPS6, CPNE3, CPSF1, CPSF2, CPSF3, CPSF4, CPSF7, CSE1L, CSK,
CSNK2A2, CSTF3, CTNNA1, CTTN, CUL1, DCTN1, DCTN2, DDX1, DDX17, DDX19A, DDX19B, DDX21, DDX23, DDX39A, DDX39B, DDX3X, DDX41, DDX42, DDX46, DDX5, DEK, DEPDC7, DHX15, DHX8, DHX9,
DIAPH1, DIAPH3, DIDO1, DMAP1, DMC1, DNAJA1, DNAJC13, DNM1L, DNM2, DOCK1, DOCK2, DPF2, DRG1, DSP, DYNC1H1, DYNC1LI2, EBNA1BP2, EEF1A1, EEFSEC, EFTUD2, EHD1, EHD4, EIF2S1, EIF2S2, EIF2S3,
EIF3E, EIF3G, EIF3H, EIF3I, EIF3L, EIF4A1, EIF4A3, EIF4G2, EIF5B, ELAVL1, EMD, ENAH, EPPK1, EPS8L2, ERCC6L, ETF1, ETV6, EXO1, EXOC1, EXOC2, EXOC3, EXOC4, EXOC5, EXOC7, EXOSC10,
EXOSC6, FANCA, FANCD2, FANCG, FANCI, FANCM, FASN, FEN1, FERMT1, FHOD1, FIP1L1, FUBP1, FUS, FYTTD1, G3BP2, GATAD2A, GATAD2B, GCN1, GEMIN4, GNA14, GSDME, GSPT1, GTF2I, GTF3C1, GTF3C2,
GTF3C3, GTF3C4, GTPBP4, GULP1, H2AX, HBS1L, HDAC1, HDAC2, HDLBP, HELLS, HERC2, HIP1R, HIRA, HLTF, HNRNPA0, HNRNPA1, HNRNPA2B1, HNRNPA3, HNRNPAB, HNRNPC, HNRNPD, HNRNPF, HNRNPH1, HNRNPK, HNRNPM,
HNRNPR, HNRNPU, HSP90AA1, HSP90AB1, HSP90B1, HSPA12A, HSPA5, HSPA8, HSPB1, HSPD1, HTATSF1, IK, ILF2, ILF3, ILK, IMPDH2, INTS1, INTS12, INTS13, INTS3, IPO5, IPO9, IQGAP1, KDM1A, KHDRBS1,
KIF11, KIF21A, KIF27, KIF2C, KIF4A, KIFBP, KMT2D, KPNA1, KPNA2, KPNB1, KTI12, LDLRAP1, LIMS1, LMNA, LRRC40, LRRC47, LRWD1, LUC7L2, MAD1L1, MAGED2, MAGOH, MAP2K2, MAP2K3, MAP2K7, MATR3,
MBD3, MCM2, MCRS1, MDN1, MED4, METTL13, MIB1, MLH1, MLKL, MORF4L1, MORF4L2, MPDZ, MRE11, MRPS22, MSH2, MSH3, MSH4, MSH6, MTA2, MVP, MX1, MYH9, MYO15B, NACC1, NAP1L1,
NBN, NCAPD2, NCAPG, NCAPH, NCOR1, NCOR2, NDC80, NDUFAF7, NELFB, NELFCD, NEURL4, NFIC, NIBAN2, NIPBL, NOLC1, NONO, NR2C2, NR2F2, NR2F6, NRDC, NSF, NSUN5, NT5C2, NUCLEOLIN, NUDC,
NUF2, NUP153, NUP155, NUP37, OBSL1, OLA1, ORC2, ORC3, OXSR1, PABPC1, PABPN1, PAK1, PAK4, PALS1, PARD3, PARP1, PARP4, PARVA, PARVB, PAXIP1, PBRM1, PCBP2, PCF11, PCNA, PDCD6IP,
PDLIM7, PELP1, PFKM, PFKP, PGAM5, PHGDH, PICALM, PIK3R4, PKN2, PKP3, PLEC, PLK1, PLRG1, PNN, POGZ, POLD1, POLE, POLR1A, POLR1B, POLR1C, POLR2A, POLR2E, PPP1CA, PPP2R1A, PPP2R1B,
PRKAG1, PRKDC, PRPF19, PRPF40A, PRPF6, PRPF8, PSMC1, PSMC2, PSMC3, PSMC4, PSMC5, PSMC6, PSMD1, PSMD11, PSMD12, PSMD13, PSMD2, PSMD3, PSMD5, PTBP1, PUF60, PUM2, PURA, PWP1, RACGAP1,
RAD18, RAD21, RAD50, RAD51, RAD51D, RAE1, RALY, RANBP2, RANBP9, RANGAP1, RBBP4, RBBP5, RBBP7, RBM10, RBM14, RBM15, RBM17, RBM39, RBM4, RBM45, RBMX, RCOR1, RFC1, RFC2, RFC3,
RFC4, RFC5, RIF1, RING1, RIOK1, RMI1, RMI2, RNF2, RNF8, ROCK2, RPA1, RPA2, RPA3, RPL12, RPL13, RPL19, RPL22, RPL23A, RPL3, RPL31, RPL36, RPL4, RPL7A, RPL8, RPLP0,
RPS14, RPS18, RPS19, RPS25, RPS3, RPS6KA4, RPS6KB2, RTCB, RUVBL1, RUVBL2, SARS2, SART1, SCYL2, SEC23B, SEC31B, SEH1L, SEPTIN7, SEPTIN9, SETX, SF3A1, SF3A3, SF3B1, SF3B2, SF3B3, SF3B4,
SFPQ, SHOC2, SHROOM3, SIN3A, SIRT7, SMARCA1, SMARCA2, SMARCA4, SMARCA5, SMARCAD1, SMARCAL1, SMARCB1, SMARCC1, SMARCC2, SMARCD1, SMARCE1, SMC1A, SMC2, SMC3, SMC4, SMCHD1, SMN2, SND1, SNRNP200, SNRNP40,
SNRNP70, SNRPB2, SNRPD3, SNUPN, SNW1, SPTAN1, SPTBN1, SQSTM1, SRP19, SRP54, SRP68, SRP72, SRRM1, SRRM2, SRSF1, SRSF11, SRSF2, SRSF3, SRSF5, SRSF6, SRSF7, SSBP1, STAG1, SUGT1, SUMO1,
SUMO2, SUMO3, SUPT16H, SUPV3L1, SYMPK, SYN1, SYNCRIP, TAF12, TAF9, TAOK1, TARDBP, TBL1XR1, TCP1, TEP1, TERF1, TERF2, THOC1, THOC2, THRAP3, TIAL1, TLN1, TMPO, TOP2A, TOP3A, TOPBP1,
TOX4, TP53, TP53BP1, TRAP1, TRIM28, TRIM49, TRIP12, TRIP13, TRUB1, TSG101, TTK, TUBA3E, TUBA4A, TUBB, TUBB1, TUBB3, TUBB4B, TUBG1, TUBGCP2, TUBGCP3, TUFM, TWF1, TWNK, U2AF1, U2AF2,
U2SURP, UBA5, UBC, UBE2I, UBE2M, UBE2N, UBE2Q1, UBL4A, UCHL5, UIMC1, UNC45A, UPF1, UPF2, USP39, USP48, USP7, VASP, VIM, VPS33B, VRK1, WAPL, WDR18, WDR33, WDR5, WIZ,
WRN, XPO6, XRCC2, XRCC4, XRCC5, XRCC6, XRN2, YBX3, YTHDC2, YY1, ZNF326, ZNF638

Gene list: BLM
Bloom syndrome, RecQ helicase-like. The Bloom syndrome gene product is related to the RecQ subset of DExH box-containing DNA helicases and has both DNA-stimulated ATPase and ATP-dependent DNA helicase activities. Mutations causing Bloom syndrome delete or alter helicase motifs and may disable the 3'-5' helicase activity. The normal protein may act to suppress inappropriate recombination. [provided by RefSeq, Jul 2008] (NCBI Entrez Gene Database, 641)
Link: http://www.ncbi.nlm.nih.gov/gene/641
